Disease: pituitary gland disease
Species: Homo sapiens
Database: Rat Genome Database disease ontology annotations
Description: An endocrine system disease that is located in the pituitary gland.
Identifier: DOID:53
Synonyms: Adenohypophyseal Disease; adenohypophyseal diseases; Anterior Pituitary Disease; anterior pituitary diseases; Hypophyseal Disorder; hypophyseal disorders
Parent terms: is a hypothalamic disease; is a endocrine system disease
Child terms with annotated genes: isolated growth hormone deficiency type IB (3); hyperpituitarism (37); inappropriate ADH syndrome (3); empty sella syndrome (2); necrosis of pituitary (1); Pituitary Neoplasms (36); Pituitary Stalk Interruption Syndrome (20); hypopituitarism (56); diabetes insipidus (45)
Evidence codes: EXP inferred from experiment; IAGP association of genotype and phenotype

Genes annotated directly (2):
- POU1F1 (POU class 1 homeobox 1): IAGP PMID:1302000
- LEPR (leptin receptor): EXP from CTD PMID:9537324

Further genes annotated to more specific terms (179):
ABCC3, AGTR1, AIP, AKR1B1, ALK, ANKRD26, APC, AQP2, AQP3, ARID1B, ASH1L, AVP, AVPR1B, AVPR2, BGLAP, BMP4, BRCA2, BTK, CC2D2A, CDH23, CDK13, CDKN1A, CDKN1B, CDON, CEBPD,
CEP290, CHD7, CISD2, CLCNKA, CLU, CPT2, CRH, CTNNB1, CYFIP1, CYP17A1, CYP19A1, DICER1, DMXL2, DNA2, DNMT1, DNMT3A, DRD2, EIF2S3, EP300, ESR2, FANCD2, FGFR3, FIBP, FOXA2, GAD1,
GDNF, GH-LCR, GH1, GHR, GHRH, GHRHR, GHSR, GIGYF1, GJB2, GLI2, GLI3, GNAI2, GNAS, GNRH1, GNRHR, GPC3, GPC4, GPR101, GRK2, GRN, H1-4, HAS2, HESX1, HID1, HNRNPK,
HPCA, HPGD, HSD3B1, HSD3B2, IARS2, IGF1, IGFALS, IL6ST, KCNQ1, KISS1R, LAMA1, LAMB1, LARP7, LHB, LHX3, LHX4, LHX9, LIG4, LRSAM1, LZTR1, MAGEL2, MAP2K1, MAP2K2, MAPT, MATN4,
MED12, MEIS1, MEN1, MPO, MSH6, MT-CO1, MT-ND1, MTHFR, MYC, NBAS, NLRP3, NOG, NPY5R, NSD1, NSMF, OFD1, OTX2, PGR, PITX2, PKD2, PMM2, PNPLA3, POLG, POMC, POMT2,
PPARG, PRKCA, PRL, PRLR, PROP1, PTCHD1, PTGER4, PTGS2, PTPN11, PTTG1, RAF1, RB1, RETSAT, RNF125, RNF40, RNPC3, ROBO1, RYR1, SCG5, SCN4A, SCNN1A, SH3BP2, SHANK3, SIRT1, SLC12A1,
SLC4A4, SLC6A3, SLX4, SMARCA2, SMPD3, SOX11, SOX3, SPAG17, SPG7, SRD5A1, SRD5A2, SRSF1, STIM1, STK11, TBC1D32, TBCE, TBL1XR1, TBX19, TG, TH, TMEM67, TUBB2B, UBE2A, UOX, USP8,
VSX1, WFS1, ZNF469, ZNF711
